Organism: Homo sapiens
Source: Harmonizome dataset TargetScan Predicted Nonconserved microRNA Targets
Set type: microRNA
Association: target gene-microRNA associations predicted using nonconserved miRNA seed sequences
Measurement: association by computational motif search

Genes (451):
KDM8, ALS2, MYCBP2, NSMCE3, GARIN1B, ZNF597, SLC39A10, CES3, SYCP2, SLC37A2, PARP12, SLC25A31, ZNF283, RHPN2, PCDH11X, LRRN1, SKIC3, DHFR2, GPX8, VN1R1, OR51E1, DHFR, PKD1L1, SEPHS2, ATG12,
KIF26A, LRRN4CL, KLRD1, DYNAP, ZNF518A, PROS1, RBM7, TNFAIP8, PTPN20, ZBED2, SYNM, MROH8, PGAP1, ZNF805, STPG1, FEZ2, DAGLB, TAF1A, ENKUR, PRPSAP1, DECR2, RTF2, FKBP14, DIAPH2, BEND2,
LSM4, ANKMY2, KCNJ10, PAQR6, FAAH2, ESRP1, OPRK1, EFCAB3, AQP9, FLCN, SHC4, ZDHHC2, PTGER2, NIPSNAP3B, TMEM74, FOXQ1, TMEM143, PLPP7, PRLHR, PCDHB16, ATG4C, WDR20, AHSG, WNT16, ST6GAL2,
NUMBL, UTS2B, RNGTT, ALAS1, INSM1, DSC2, SCO1, SEPTIN2, SH3GL2, HMGCR, FBXO22, SELENOF, MRPS23, LRP2, CHMP4A, TMEM107, NACA2, RTL3, HINT1, ARFGAP3, ALKAL1, MGP, CERT1, WRN, PYGB,
GAREM1, SSPN, STK17B, CYRIB, CALB1, ZNF627, ARL1, KRT38, BRCA2, VMO1, KAZALD1, DNAJC15, VPS13A, THEMIS2, TESMIN, PAPSS1, PCDHB12, CADPS2, DMRTC2, FAM204A, SLC25A32, ZBTB43, PLS1, ARL6IP1, ZNF280C,
GPR179, RBCK1, SULT1C2, GABPB1, FAM47B, VPS13C, MYO16, ATP4B, SERPINE2, TBC1D7, ATP6V1G1, FAM47A, CCNYL1, CD207, BPGM, FAM47C, SRSF2, TMEM14EP, BAMBI, C9orf72, UBLCP1, KIF11, SLC16A1, RAP2B, ALG13,
CETN1, TSPYL6, DENND6A, SEC24D, KDM5A, ABCC5, PRPF18, RNF11, IRX2, IHO1, ATP6V1F, NOTCH2, BACE2, KCNC2, PDE1A, ZNF682, SMC5, SSR3, CPE, NDUFAF3, LHFPL2, PAQR5, GABRG1, EPB41L4B, RBM34,
DHCR7, NEK2, SAMD12, JRK, PHYHIPL, FAM91A1, GSAP, ME2, PRPH2, MAP7D2, FAM110B, CHRNB4, TAP2, GRIN3A, RCN2, ADAMTS18, ASTN2, ADGRL4, WLS, ASPHD2, YWHAB, ATP6V0D2, ITGAM, ADAMTSL5, SRP54,
MSRB3, C1QTNF3, CA13, MMP12, POLR3G, MFAP5, NQO1, UGT1A10, UGT1A8, UGT1A9, UGT1A4, OSCAR, GABPA, SLC35E2B, ZNF571, TRPC1, CASP2, UTP14C, CXCL8, FRG2C, CDC20B, EPB41L4A, UGT1A5, PRDM10, GALNT11,
ZNF561, MYT1L, LPL, FAM217B, ATP6V1C1, FRG2, UGT1A3, UGT1A1, UGT1A6, UGT1A7, SLC35E2A, ZSCAN4, TBC1D9, HLA-DQA1, RNF212, KREMEN1, SPRTN, SNX3, SFXN3, PTP4A1, LDHAL6B, NDUFS1, S100PBP, TMEM268, RNPEP,
MAGEA9, TIAL1, ADAMTS5, CLDN18, LIMA1, EPB41L3, ARHGAP18, SPOCK3, ANKS1B, AKAP8, ARB2A, PTK2, ONECUT2, MAGEA9B, SLC10A4, KIF4A, RAD52, NUDT19, EGLN3, AP5Z1, DCAF7, CLCA2, UBE2N, TEX15, FBLN5,
ENDOV, BNIP3, CREBL2, THSD7B, SCOC, ITGAV, MAGEA11, HERC3, GIMAP1, SEPTIN4, PEPD, CES2, NPY1R, TMEM183BP, ZNF326, RPE, TM6SF1, AP3S1, GDAP1, ZNF567, DDX27, SEC24A, ADRA1A, GRIA1, TMEM225B,
RFTN2, B3GALT5, GOLM1, MRTFB, PDK3, C10orf67, IDNK, MICB, PPM1K, EXPH5, KCNJ6, CCR5, PDGFD, ZSCAN18, TNIP2, INPP5E, LOC100130357, PNLIPRP3, SMOC2, YIPF4, PAX3, SCUBE3, SET, H3-5, ZNF343,
SLC4A8, YY1, ERLIN2, CTNNA2, PLS3, SERTM1, MSH3, MS4A2, CLIP4, PLAAT5, KATNBL1, ZNF365, VIPAS39, COLGALT1, UBE2L6, TBL1XR1, SLC25A12, NCKAP5, BBS1, CBLN1, CCDC169, FOXE1, SAT1, RNF187, ABHD17B,
FKBP1B, NBPF4, ARL14EP, FZD7, WAPL, ZNRF2, YTHDF3, ZMPSTE24, PEX11B, GNPTAB, RD3, SEPTIN10, TMEM183A, ENO2, HIVEP2, SIRT4, NKX3-1, PKP4, CDK5RAP3, NLRP8, ZMAT3, C16orf54, FIP1L1, APOOL, FEM1C,
POFUT4, RAB2B, HEXA, RBM6, ABCA5, PYCR2, RALB, FABP2, IL17RA, MAGEA8, GABRA4, BEND6, PIP4K2C, EPHB1, TRAM1, SLC39A12, MXRA7, HSCB, AADACL4, STX1B, ACTR3, FOXC1, SYPL1, SLC30A9, SEC23A,
FAXC, TCAIM, VEGFA, DNAJC3, KCNJ16, UACA, NT5C3A, MIB1, PPP1R3C, SUPT3H, TMEM156, SCGB1D2, SEC16B, RHOA, PARP8, ATP9A, GPR180, ASXL1, CLXN, ZNF320, CDK1, ERGIC2, PTPRD, PDE10A, NOL11,
COPS2, ELP1, CD300LF, SHROOM2, CHST11, SNRPA1, BPNT2, HHIPL2, LVRN, KLHL32, TMEM182, PRDM1, CCN4, TRIM7, VSIG10, CDC27, KDSR, NUP98, HEPHL1, PADI1, MUC20, SH3BP2, SLC25A3, ME1, TTC33,
ERCC6L2

Gene set: hsa-miR-451b
Link: http://www.targetscan.org/cgi-bin/targetscan/vert_70/targetscan.cgi?mirg=hsa-miR-451b
